positive regulation of dendritic cell antigen processing and presentation
Rattus norvegicus, Gene Ontology annotations

Any process that activates or increases the frequency, rate, or extent of dendritic cell antigen processing and presentation.

Identifier: GO:0002606
Synonyms: up regulation of dendritic cell antigen processing and presentation; up-regulation of dendritic cell antigen processing and presentation; upregulation of dendritic cell antigen processing and presentation
Parent terms: is a positive regulation of antigen processing and presentation; is a regulation of dendritic cell antigen processing and presentation
Regulates: positively regulates dendritic cell antigen processing and presentation
Aspect: biological process
Evidence codes: IEA electronic annotation; ISO sequence orthology; ISS sequence or structural similarity

Genes annotated directly (7):
- Nod2 (nucleotide-binding oligomerization domain containing 2): involved in, ISO
- Ccr7 (C-C motif chemokine receptor 7): involved in, IEA; ISO
- Ccl19 (C-C motif chemokine ligand 19): involved in, ISO
- Nod1 (nucleotide-binding oligomerization domain containing 1): involved in, IEA; ISO
- Ccl21 (C-C motif chemokine ligand 21): involved in, ISO
- Cd74 (CD74 molecule): involved in, ISS; ISO
- Slc11a1 (solute carrier family 11 member 1): acts upstream of or within, ISO
